autoinflammation, antibody deficiency, and immune dysregulation syndrome
Caenorhabditis elegans, Alliance of Genome Resources disease annotations

An autoimmune disease characterized by recurrent blistering skin lesions with a dense inflammatory infiltrate and variable involvement of other tissues, including joints, the eye, and the gastrointestinal tract that has material basis in heterozygous mutation in the PLCG2 gene on chromosome 16q23.

Identifier: DOID:0070615
Synonyms: APLAID; autoinflammation and PLCG2-associated antibody deficiency and immune dysregulation; AUTOINFLAMMATION, ANTIBODY DEFICIENCY, AND IMMUNE DYSREGULATION; autoinflammation, antibody deficiency, and immune dysregulation, PLCG2-associated; AUTOINFLAMMATION-PLCG2-ASSOCIATED ANTIBODY DEFICIENCY-IMMUNE DYSREGULATION
Parent terms: is a autosomal dominant disease; is a primary immunodeficiency disease; is a Hereditary Autoinflammatory Diseases
Evidence codes: IEA electronic annotation

Associated genes (1):
- plc-3 (1-phosphatidylinositol 4,5-bisphosphate phosphodiesterase gamma plc-3): implicated via orthology, IEA based on PLCG2 (Hsa)
